# regulation of localization

Organism: Mus musculus
Source: Gene Ontology annotations
Aspect: biological process
Further genes annotated only to more specific terms: 2353
Evidence codes: IMP mutant phenotype

Any process that modulates the frequency, rate or extent of any process in which a cell, a substance, or a cellular entity is transported to, or maintained in, a specific location.

Genes annotated directly (1):
- Smo (smoothened, frizzled class receptor): involved in, IMP PMID:21209331

Identifier: GO:0032879
Synonyms: regulation of localisation
Parent terms: is a regulation of biological process
Regulates: regulates localization
Child terms with annotated genes: regulation of protein localization (1061); regulation of transport (1949); regulation of exocyst localization (3); regulation of cellular localization (640); regulation of metaphase plate congression (15); regulation of receptor localization to synapse (44); regulation of intracellular mRNA localization (7); regulation of telomerase RNA localization to Cajal body (7); regulation of establishment of RNA localization to telomere (1); regulation of lipid localization (193); regulation of synaptic vesicle clustering (10)
